Voltage-gated sodium channel alpha Nav1.4 (SCN4A)
Therapeutic Target Database, clinical trial target

Gene: SCN4A
Synonyms: Voltage-gated sodium channel subunit alpha Nav1.4; Sodium channel protein type IV subunit alpha; Sodium channel protein skeletal muscle subunit alpha; SkM1; SCN4A
Class: Voltage-gated ion channel
Function: This protein mediates the voltage-dependent sodium ion permeability of excitable membranes. Assuming opened or closed conformations in response to the voltage difference across the membrane, the protein forms a sodium-selective channel through which Na(+) ions may pass in accordance with their electrochemical gradient. This sodium channel may be present in both denervated and innervated skeletal muscle.

Drugs by highest clinical status
Phase 3: Lanperisone (modulator)
Discontinued in Phase 2: SIPATRIGINE (inhibitor)
Discontinued in Phase 1: V-102862 (inhibitor)
Investigative: CCNCSSKWCRAHSRCC (inhibitor); CCACSSKWCRDHSRCC (inhibitor); CCNCASKWCRDHSRCC (inhibitor); ZNCCNCSSKWCRDHSRCC (inhibitor); 3-[4-(4-Fluoro-phenoxy)-phenyl]-1H-pyrazole (inhibitor); 3-(4-Phenoxy-phenyl)-1H-pyrazole (inhibitor); CCNCSSKWCRDHARCC (inhibitor); XEP-018 (modulator); CCNCSAKWCRDHSRCC (inhibitor); grayanotoxin III (activator); ZRCCNCSSKWCRDHSRCC (inhibitor); CCNCSSKWCRDHSRCC (inhibitor); BW-202W92 (inhibitor); batrachotoxin (activator); veratridine (activator)
